GO term: release of sequestered calcium ion into cytosol by endoplasmic reticulum
Species: Macaca mulatta
Database: Gene Ontology annotations
Description: The directed movement of calcium ion from endoplasmic reticulum to cytosol.
Identifier: GO:1903514
Parent terms: is a release of sequestered calcium ion into cytosol
Child terms with annotated genes: release of sequestered calcium ion into cytosol by sarcoplasmic reticulum (9)
Aspect: biological process
Evidence codes: IEA electronic annotation

Genes annotated directly (1):
- ITPR1 (inositol 1,4,5-trisphosphate receptor type 1): involved in, IEA

Further genes annotated to more specific terms (9):
NOL3, RYR2, CCR5, CCL3, F6ZX97, TMEM38A, RYR1, TMEM38B, RYR3
